hormone-mediated apoptotic signaling pathway
Homo sapiens, Gene Ontology annotations

The series of molecular signals mediated by the detection of a hormone, and which triggers the apoptotic signaling pathway in a cell. The pathway starts with reception of a hormone signal, and ends when the execution phase of apoptosis is triggered.

Identifier: GO:0008628
Parent terms: is a hormone-mediated signaling pathway; is a apoptotic signaling pathway
Aspect: biological process
Evidence codes: TAS traceable author statement

Genes annotated directly (3):
- PTH (parathyroid hormone): involved in, TAS PMID:10913913
- SST (somatostatin): involved in, TAS PMID:8961277
- SSTR3 (somatostatin receptor 3): involved in, TAS PMID:8961277
